# long-chain-alcohol O-fatty-acyltransferase activity

Organism: Macaca mulatta
Source: Gene Ontology annotations
Aspect: molecular function
Evidence codes: IBA biological aspect of ancestor

Catalysis of the reaction: a long-chain-alcohol + acyl-CoA = a long-chain ester + CoA.

Genes annotated directly (1):
- AWAT1 (acyl-CoA wax alcohol acyltransferase 1): enables, IBA

Identifier: GO:0047196
Synonyms: wax ester synthase activity
Parent terms: is a acyltransferase activity, transferring groups other than amino-acyl groups
